# Imipramine

Organism: Homo sapiens
Source: Harmonizome dataset HMDB Metabolites of Enzymes
Set type: metabolite
Association: protein-metabolite associations by manual literature curation
Measurement: association by literature curation

A dibenzoazepine that is 5H-dibenzo[b,f]azepine substituted by a 3-(dimethylamino)propyl group at the nitrogen atom. (Chemical Entities of Biological Interest Ontology, CHEBI_47499)

Genes (11):
- ADORA1 (adenosine A1 receptor)
- CYP1A2 (cytochrome P450 family 1 subfamily A member 2)
- CYP2C19 (cytochrome P450 family 2 subfamily C member 19)
- CYP2C9 (cytochrome P450 family 2 subfamily C member 9)
- CYP2D6 (cytochrome P450 family 2 subfamily D member 6 (gene/pseudogene))
- FMO2 (flavin containing dimethylaniline monoxygenase 2)
- MAOA (monoamine oxidase A)
- MAOB (monoamine oxidase B)
- SLC6A2 (solute carrier family 6 member 2)
- SLC6A4 (solute carrier family 6 member 4)
- UGT1A4 (UDP glucuronosyltransferase family 1 member A4)

Link: http://www.hmdb.ca/metabolites/HMDB01848
